Organism: Drosophila melanogaster
Source: TFLink, small- and large-scale evidence

Targets (55):
Actbeta AGBE AGBE-RA Aprt Arl4 Asator Atpalpha boca Cadps CG10338 CG10383 CG11825 CG16718-RB CG1674 CG17338 CG31279 CG31279-RB CG31793 CG31999 CG32006 CG32017 CG33138-RA CG33474 CG33474-RA CG33978
CG33978-RA CG34308 CG42336 CG9175 chrb cnc CPT2 Dyrk3 Eph Eph-RC Galphao Kif3C lilli mIF2 Mitf mTTF NTPase pan Pde8 Pfk PlexB Sc2 Sc2-RA sprt subdued
timeout Tmhs Ubi-p63E ush Vps13

Transcription factor: cid (centromere identifier)
